ENTPD3 (Homo sapiens): relations recorded in MSigDB transcription factor motif sets

ENTPD3 has its expression controlled by CBFA2T2; CBFA2T3; FOXA1; FOXO4; PITX2; RUNX1; TCF3.